# Spps (Sp1-like factor for pairing sensitive-silencing)

Organism: Drosophila melanogaster
Source: TransmiR v3, ChIP-seq

Level 1: binding at a predicted promoter (173):
dme-mir-92b, dme-mir-2493, dme-mir-1003, dme-mir-2492, dme-mir-998, dme-mir-987, dme-mir-997, dme-mir-2279, dme-mir-4912, dme-mir-92a, dme-mir-974, dme-mir-277, dme-mir-2491, dme-mir-306, dme-mir-9384, dme-mir-4942, dme-mir-2a-2, dme-mir-4985, dme-mir-999, dme-mir-276b, dme-mir-284, dme-mir-1001, dme-mir-9372, dme-mir-1012, dme-mir-1016,
dme-mir-3645, dme-mir-4974, dme-mir-4987, dme-mir-9371, dme-mir-312, dme-mir-4965, dme-mir-12, dme-mir-2500, dme-mir-4910, dme-mir-4915, dme-mir-4918, dme-mir-4973, dme-mir-313, dme-mir-13a, dme-mir-4953, dme-mir-993, dme-mir-9377, dme-mir-4952, dme-mir-4981, dme-mir-988, dme-mir-4971, dme-mir-125, dme-mir-4940, dme-mir-972, dme-bantam,
dme-mir-14, dme-mir-929, dme-mir-11182, dme-mir-275, dme-mir-4943, dme-mir-4914, dme-mir-9374, dme-mir-281-2, dme-mir-280, dme-mir-2283, dme-mir-2b-2, dme-mir-4984, dme-mir-310, dme-mir-4962, dme-mir-304, dme-mir-4959, dme-mir-287, dme-mir-4955, dme-mir-2a-1, dme-mir-10404, dme-mir-980, dme-mir-1009, dme-mir-4957, dme-mir-4954, dme-mir-995,
dme-mir-308, dme-mir-34, dme-mir-4948, dme-mir-1010, dme-mir-33, dme-mir-4941, dme-mir-9385, dme-mir-9369, dme-mir-992, dme-mir-11, dme-mir-13b-1, dme-mir-4958, dme-mir-4975, dme-mir-982, dme-mir-966, dme-mir-986, dme-mir-2281, dme-mir-1000, dme-mir-1004, dme-mir-927, dme-mir-2282, dme-mir-1005, dme-let-7, dme-mir-13b-2, dme-mir-4913,
dme-mir-3641, dme-mir-305, dme-mir-375, dme-mir-4964, dme-mir-10, dme-mir-263a, dme-mir-4968, dme-mir-991, dme-mir-2b-1, dme-mir-2280, dme-mir-2495, dme-mir-4956, dme-mir-2489, dme-mir-4949, dme-mir-9380, dme-mir-278, dme-mir-190, dme-mir-4946, dme-mir-965, dme-mir-1013, dme-mir-4945, dme-mir-9378, dme-mir-279, dme-mir-317, dme-mir-31b,
dme-mir-973, dme-mir-3644, dme-mir-967, dme-mir-4978, dme-mir-8, dme-mir-4969, dme-mir-4951, dme-mir-124, dme-mir-4980, dme-mir-276a, dme-mir-9c, dme-mir-3642, dme-mir-307a, dme-mir-9382, dme-mir-4944, dme-mir-iab-8, dme-mir-1006, dme-mir-184, dme-mir-9a, dme-mir-4961, dme-mir-1015, dme-mir-100, dme-mir-311, dme-mir-9b, dme-mir-315,
dme-mir-303, dme-mir-4967, dme-mir-281-1, dme-mir-970, dme-mir-4970, dme-mir-4972, dme-mir-3643, dme-mir-iab-4, dme-mir-7, dme-mir-2c, dme-mir-2498, dme-mir-9370, dme-mir-1017, dme-mir-283, dme-mir-79, dme-mir-9388, dme-mir-4960, dme-mir-4977, dme-mir-996, dme-mir-971, dme-mir-4982, dme-mir-282, dme-mir-9373
